# DECITABINE

Organism: Homo sapiens
Source: Harmonizome dataset DGIdb Drug Targets 2026
Set type: drug
Association: protein-drug associations by data aggregation and curation
Measurement: association by data aggregation

Genes (24):
- MAGEA1 (MAGE family member A1)
- MUC2 (mucin 2, oligomeric mucus/gel-forming)
- CR2 (complement C3d receptor 2)
- CDKN2D (cyclin dependent kinase inhibitor 2D)
- DNMT3A (DNA methyltransferase 3 alpha)
- CCND2 (cyclin D2)
- CTAG1B (cancer/testis antigen 1B)
- CYP27B1 (cytochrome P450 family 27 subfamily B member 1)
- THBS1 (thrombospondin 1)
- DNMT1 (DNA methyltransferase 1)
- NR5A1 (nuclear receptor subfamily 5 group A member 1)
- LIF (LIF interleukin 6 family cytokine)
- APC (APC regulator of Wnt signaling pathway)
- GSTP1 (glutathione S-transferase pi 1)
- RB1 (RB transcriptional corepressor 1)
- TGM2 (transglutaminase 2)
- IL2RA (interleukin 2 receptor subunit alpha)
- IDH2 (isocitrate dehydrogenase (NADP(+)) 2)
- KMT2A (lysine methyltransferase 2A)
- KRAS (KRas proto-oncogene, GTPase)
- FLT3 (fms related receptor tyrosine kinase 3)
- IDH1 (isocitrate dehydrogenase (NADP(+)) 1)
- TP53 (tumor protein p53)
- GMNN (geminin DNA replication inhibitor)

Link: https://dgidb.org/results?searchType=drug&searchTerms=DECITABINE
